GO term: extracellular matrix structural constituent conferring tensile strength
Species: Xenopus tropicalis
Database: Gene Ontology annotations
Description: A constituent of the extracellular matrix that enables the matrix to resist longitudinal stress.
Identifier: GO:0030020
Parent terms: is a extracellular matrix structural constituent
Aspect: molecular function
Evidence codes: IBA biological aspect of ancestor

Genes annotated directly: enables, IBA (30):
- col11a1 (collagen type XI alpha 1 chain)
- col11a2 (collagen type XI alpha 2)
- col15a1 (collagen, type XV, alpha 1)
- col16a1 (collagen, type XVI, alpha 1)
- col17a1 (collagen, type XVII, alpha 1)
- col18a1 (collagen type XVIII alpha 1)
- col1a1 (collagen, type I, alpha 1)
- col1a2 (collagen type I alpha 2)
- col22a1 (collagen, type XXII, alpha 1)
- col24a1 (collagen, type XXIV, alpha 1)
- col26a1 (collagen type XXVI alpha 1 chain)
- col27a1 (collagen, type XXVII, alpha 1)
- col3a1 (collagen, type III, alpha 1 (Ehlers-Danlos syndrome type IV, autosomal dominant))
- col4a1 (collagen, type IV, alpha 1)
- col4a2 (collagen, type IV, alpha 2)
- col4a5 (collagen, type IV, alpha 5)
- col4a6 (collagen, type IV, alpha 6)
- col5a1 (collagen, type V, alpha 1)
- col5a2 (collagen, type V, alpha 2)
- col5a3 (collagen type V alpha 3)
- col7a1 (collagen type VII alpha 1 chain)
- col9a1 (collagen, type IX, alpha 1)
- col9a2 (collagen, type IX, alpha 2)
- col9a3 (collagen, type IX, alpha 3)
- emid1 (EMI domain containing 1)
- LOC100488932 (collagen alpha-1(XXII) chain)
- LOC100495290 (collagen alpha-1(I) chain)
- LOC100497103 (collagen alpha-1(IX) chain)
- otol1 (otolin 1)
- sftpa1 (surfactant protein A1)
